Organism: Mus musculus
Source: miEAA, GO Annotations indirect mature

microRNAs (41):
- mmu-miR-10a-5p
- mmu-miR-10b-5p
- mmu-miR-1195
- mmu-miR-1199-5p
- mmu-miR-129-5p
- mmu-miR-136-5p
- mmu-miR-139-5p
- mmu-miR-15a-5p
- mmu-miR-17-5p
- mmu-miR-182-5p
- mmu-miR-183-5p
- mmu-miR-1896
- mmu-miR-1933-3p
- mmu-miR-1953
- mmu-miR-204-5p
- mmu-miR-27a-3p
- mmu-miR-27b-3p
- mmu-miR-297a-5p
- mmu-miR-3059-5p
- mmu-miR-3074-2-3p
- mmu-miR-3082-5p
- mmu-miR-3089-5p
- mmu-miR-3100-5p
- mmu-miR-335-3p
- mmu-miR-339-5p
- mmu-miR-340-5p
- mmu-miR-344d-3p
- mmu-miR-344e-3p
- mmu-miR-410-3p
- mmu-miR-431-5p
- mmu-miR-450b-3p
- mmu-miR-5135
- mmu-miR-541-5p
- mmu-miR-544-5p
- mmu-miR-653-5p
- mmu-miR-669e-5p
- mmu-miR-673-5p
- mmu-miR-706
- mmu-miR-709
- mmu-miR-758-3p
- mmu-miR-804

microRNA set: hard palate development (GO:0060022)
